I kappa B kinase family
Homo sapiens, HGNC gene groups

References: PMID:24375677, PMID:21042276.

Identifier: HGNC group 1802

Members (4):
CHUK, IKBKB, IKBKE, TBK1
